Organism: Homo sapiens
Source: Gene Ontology annotations
Aspect: biological process
Evidence codes: IBA biological aspect of ancestor; NAS non-traceable author statement

Genes annotated directly (15):
- PSMB9 (proteasome 20S subunit beta 9): involved in, NAS PMID:33019542
- PSMA7 (proteasome 20S subunit alpha 7): involved in, NAS PMID:33019542
- PSMB3 (proteasome 20S subunit beta 3): involved in, NAS PMID:33019542
- PSMB11 (proteasome subunit beta 11): involved in, NAS PMID:33019542
- PSMA2 (proteasome 20S subunit alpha 2): involved in, NAS PMID:33019542
- PSMB10 (proteasome 20S subunit beta 10): involved in, NAS PMID:33019542
- PSMB1 (proteasome 20S subunit beta 1): involved in, NAS PMID:33019542
- TNFSF8 (TNF superfamily member 8): involved in, IBA
- PSMB2 (proteasome 20S subunit beta 2): involved in, NAS PMID:33019542
- PSMA3 (proteasome 20S subunit alpha 3): involved in, NAS PMID:33019542
- PSMA1 (proteasome 20S subunit alpha 1): involved in, NAS PMID:33019542
- PSMA4 (proteasome 20S subunit alpha 4): involved in, NAS PMID:33019542
- PSMA5 (proteasome 20S subunit alpha 5): involved in, NAS PMID:33019542
- PSMA6 (proteasome 20S subunit alpha 6): involved in, NAS PMID:33019542
- PSMB4 (proteasome 20S subunit beta 4): involved in, NAS PMID:33019542

Complexes and other annotated entities (1):
- 20S thymoproteasome complex: involved in, NAS PMID:33019542

Further genes annotated to more specific terms (2):
- EOMES (eomesodermin)
- TOX (thymocyte selection associated high mobility group box)

GO term: CD8-positive, alpha-beta T cell differentiation
The process in which a relatively unspecialized T cell acquires specialized features of a mature CD8-positive, alpha-beta T cell.
Identifier: GO:0043374
Synonyms: CD8-positive, alpha-beta T lymphocyte differentiation; CD8-positive, alpha-beta T-cell differentiation; CD8-positive, alpha-beta T-lymphocyte differentiation
Parent terms: is a CD8-positive, alpha-beta T cell activation; is a alpha-beta T cell differentiation
Child terms with annotated genes: CD8-positive, alpha-beta T cell differentiation involved in immune response (1); CD8-positive, alpha-beta T cell lineage commitment (1)
